GO term: mitotic DNA damage checkpoint signaling
Species: Xenopus tropicalis
Database: Gene Ontology annotations
Description: A signal transduction process involved in mitotic DNA damage checkpoint.
Identifier: GO:0044773
Synonyms: intracellular signaling cascade involved in mitotic DNA damage checkpoint; mitotic DNA damage checkpoint; signal transduction involved in mitotic DNA damage checkpoint
Parent terms: is a DNA damage checkpoint signaling; is a mitotic DNA integrity checkpoint signaling
Child terms with annotated genes: mitotic G2 DNA damage checkpoint signaling (14); mitotic G1 DNA damage checkpoint signaling (2); mitotic intra-S DNA damage checkpoint signaling (9)
Aspect: biological process
Evidence codes: IBA biological aspect of ancestor

Genes annotated directly (2):
- chek2 (checkpoint kinase 2): involved in, IBA
- cdc7 (cell division cycle 7): involved in, IBA

Further genes annotated to more specific terms (24):
abraxas1, babam1, babam2, brca1, brcc3, cdk1, clspn, donson, dtl, eme1, eme2, fancd2, fbxo31, hus1, mre11, mus81, nbn, plk1, rad17, rad9a, rad9b, topbp1, uimc1, wac
